# alclometasone dipropionate

Organism: Homo sapiens
Source: Harmonizome dataset CTD Gene-Chemical Interactions
Set type: chemical
Association: gene-chemical associations by manual literature curation
Measurement: association by literature curation

A prednisolone compound having an alpha-chloro substituent at the 7-position, an alpha-methyl substituent at the 16-position and O-propanoyl groups at the 17- and 21-positions. (Chemical Entities of Biological Interest Ontology, CHEBI_31184)

Genes (10):
- CCL2 (C-C motif chemokine ligand 2)
- CCL3 (C-C motif chemokine ligand 3)
- CCL4 (C-C motif chemokine ligand 4)
- CSF2 (colony stimulating factor 2)
- IFNG (interferon gamma)
- IL2 (interleukin 2)
- IL3 (interleukin 3)
- IL4 (interleukin 4)
- IL5 (interleukin 5)
- VEGFA (vascular endothelial growth factor A)

Link: http://ctdbase.org/detail.go?type=chem&acc=C021137
